# tRNA methyltransferase complex (GO:0043527)

Organism: Mus musculus
Source: miEAA, GO Annotations indirect mature

microRNAs (1):
- mmu-miR-17-5p
